Organism: Mus musculus
Source: CellMarker 2.0
Tissue: Lymphoid tissue
Condition: Breast Cancer

Marker genes (5):
- Acta2 (actin alpha 2, smooth muscle, aorta): experiment (PMID 33117603)
- Cxcl12 (C-X-C motif chemokine ligand 12): experiment (PMID 33117603)
- Myl9 (myosin, light polypeptide 9, regulatory): experiment (PMID 33117603)
- Thy1 (thymus cell antigen 1, theta): experiment (PMID 33117603)
- Vim (vimentin): experiment (PMID 33117603)

Cell type: Fibroblast, Lymphoid tissue, Breast Cancer
Cell Ontology: CL:0000057
Papers: Single-cell analysis reveals immune modulation and metabolic switch in tumor-draining lymph nodes. Oncoimmunology 2020 (PMID 33117603)
